GO term: intracellular distribution of mitochondria
Species: Nakaseomyces glabratus CBS 138
Database: Gene Ontology annotations
Description: Any process that establishes the spatial arrangement of mitochondria within the cell.
Identifier: GO:0048312
Synonyms: mitochondria positioning within cell; mitochondrion positioning within cell
Parent terms: is a mitochondrion distribution
Aspect: biological process
Evidence codes: IEA electronic annotation

Genes annotated directly (1):
- TUB2 (beta-tubulin): acts upstream of or within, IEA
